Organism: Nakaseomyces glabratus CBS 138
Source: Gene Ontology annotations
Aspect: molecular function
Evidence codes: IEA electronic annotation

Genes annotated directly: enables, IEA (11):
CAGL0M07249g, CAGL0E01353g, CAGL0E01617g, CAGL0I05280g, CAGL0J00407g, CAGL0E01969g, CAGL0M13233g, CAGL0M04301g, SMF3, CAGL0K05577g, CAGL0M08250g

Further genes annotated to more specific terms (8):
TRK1, CAGL0E05940g, CNH1, FTR1, CAGL0J01870g, ENA1, FTH1, CAGL0G07337g

GO term: metal ion transmembrane transporter activity
Enables the transfer of metal ions from one side of a membrane to the other.
Identifier: GO:0046873
Parent terms: is a monoatomic cation transmembrane transporter activity
Child terms with annotated genes: potassium ion transmembrane transporter activity (3); sodium ion transmembrane transporter activity (1); calcium ion transmembrane transporter activity (2); magnesium ion transmembrane transporter activity (1); transition metal ion transmembrane transporter activity (4); metal cation:monoatomic cation antiporter activity (2)
